Organism: Homo sapiens
Source: miEAA, NPInter mature

microRNAs (76):
hsa-miR-34b-3p, hsa-miR-34a-3p, hsa-miR-335-3p, hsa-miR-20b-3p, hsa-miR-518a-3p, hsa-miR-517-5p, hsa-miR-520a-3p, hsa-miR-372-3p, hsa-miR-875-3p, hsa-miR-454-3p, hsa-miR-519b-3p, hsa-miR-98-5p, hsa-miR-1251-5p, hsa-miR-586, hsa-miR-548p, hsa-miR-93-3p, hsa-miR-363-3p, hsa-miR-19b-1-5p, hsa-miR-200a-5p, hsa-miR-924, hsa-miR-302d-3p, hsa-miR-19a-3p, hsa-miR-302a-3p, hsa-miR-17-3p, hsa-miR-2117,
hsa-miR-384, hsa-miR-106b-3p, hsa-miR-661, hsa-miR-4458, hsa-miR-519c-3p, hsa-miR-449b-3p, hsa-miR-302c-3p, hsa-miR-34c-3p, hsa-miR-302b-3p, hsa-miR-520e-3p, hsa-miR-520b-3p, hsa-miR-3148, hsa-miR-589-3p, hsa-miR-374a-3p, hsa-miR-3137, hsa-miR-519a-3p, hsa-miR-548x-3p, hsa-miR-942-5p, hsa-miR-4275, hsa-miR-152-3p, hsa-miR-205-3p, hsa-miR-301a-3p, hsa-miR-148b-3p, hsa-miR-519d-3p, hsa-miR-148a-3p,
hsa-miR-20a-3p, hsa-miR-3182, hsa-miR-1299, hsa-miR-301b-3p, hsa-miR-449c-3p, hsa-miR-526b-3p, hsa-miR-4500, hsa-miR-675-3p, hsa-miR-1264, hsa-miR-130a-3p, hsa-miR-491-3p, hsa-miR-1305, hsa-miR-527, hsa-miR-520c-3p, hsa-miR-3190-5p, hsa-miR-548t-5p, hsa-miR-4295, hsa-miR-302e, hsa-miR-4302, hsa-miR-373-3p, hsa-miR-130b-3p, hsa-miR-3192-5p, hsa-miR-34c-5p, hsa-miR-520d-3p, hsa-miR-449a,
hsa-miR-106a-3p

microRNA set: MDM4
